Organism: Homo sapiens
Source: Alliance of Genome Resources disease annotations
Evidence codes: IDA direct assay; IEA electronic annotation; IEP expression pattern

Associated genes (5):
- EEF2 (eukaryotic translation elongation factor 2): marker, IEP PMID:24589652
- LRRC32 (leucine rich repeat containing 32): implicated, IDA PMID:40873341
- MIR139 (microRNA 139): marker, IEP PMID:26449464
- NCAM1 (neural cell adhesion molecule 1): marker, IEP PMID:20219118
- SUFU (SUFU negative regulator of hedgehog signaling): marker via orthology, IEA based on Sufu (Rno) | marker, IEP PMID:30790292

Disease: brain glioblastoma multiforme
A brain glioma that has material basis in abnormally proliferating cells derives from glial cells, has symptom seizure, headaches, nausea and vomiting, memory loss, changes to personality, mood or concentration; and localized neurological problems.
Identifier: DOID:3073
Synonyms: brain glioblastoma; glioblastoma multiforme of brain
Parent terms: is a brain glioma; is a glioblastoma
